Organism: Xenopus tropicalis
Source: Alliance of Genome Resources disease annotations
Evidence codes: IEA electronic annotation

Associated genes (3):
- mhc2-dab (major histocompatibility complex, class II, DA beta): implicated via orthology, IEA based on HLA-DQB1 (Hsa), HLA-DRB1 (Hsa)
- tnf (tumor necrosis factor): marker via orthology, IEA based on TNF (Hsa)
- clu (clusterin): marker via orthology, IEA based on CLU (Hsa)

Disease: cicatricial pemphigoid
A pemphigoid that is characterized by skin lesions and scaring and located in mucous membranes and located in skin.
Identifier: DOID:11656
Synonyms: benign mucosal pemphigoid; benign mucosal pemphigoids; benign mucous membrane pemphigoid; benign mucous membrane pemphigoid with ocular involvement; cicatricial pemphigoid with ocular involvement; mucous membrane pemphigoid
Parent terms: is a pemphigoid; is a conjunctival disease
